Gene list: THROMBOPOIETIN
Species: Homo sapiens
Database: Harmonizome dataset DGIdb Drug Targets 2026
Description: Thrombopoietin (THPO) also known as megakaryocyte growth and development factor (MGDF) is a protein that in humans is encoded by the THPO gene. Thrombopoietin is a glycoprotein hormone produced mainly by the liver and the kidney that regulates the production of platelets by the bone marrow. It stimulates the production and differentiation of megakaryocytes, the bone marrow cells that fragment into large numbers of platelets.[1] (Experimental Factor Ontology, EFO_0003236)
Link: https://dgidb.org/results?searchType=drug&searchTerms=THROMBOPOIETIN
Set type: drug
Association: protein-drug associations by data aggregation and curation
Measurement: association by data aggregation

Genes (1):
- MPL (MPL proto-oncogene, thrombopoietin receptor)
